GO term: thymidylate synthase activity
Species: Drosophila melanogaster
Database: Gene Ontology annotations
Description: Catalysis of the reaction: 5,10-methylenetetrahydrofolate + dUMP = 7,8-dihydrofolate + thymidylate.
Identifier: GO:0004799
Parent terms: is a 5,10-methylenetetrahydrofolate-dependent methyltransferase activity
Aspect: molecular function
Evidence codes: IBA biological aspect of ancestor; IEA electronic annotation; ISS sequence or structural similarity

Genes annotated directly (1):
- Ts (Thymidylate synthase): enables, IEA; ISS; IBA
